Organism: Mus musculus
Source: miEAA, miRBase Seed family mature

microRNAs (2):
mmu-miR-141-5p, mmu-miR-6769b-3p

microRNA set: AUCUUCC
